Organism: Macaca mulatta
Source: Gene Ontology annotations
Aspect: molecular function
Evidence codes: IBA biological aspect of ancestor; IEA electronic annotation

Genes annotated directly (2):
- SDSL (serine dehydratase like): enables, IEA; IBA
- SDS (serine dehydratase): enables, IEA; IBA

GO term: threonine deaminase activity
Catalysis of the reaction: L-threonine = 2-oxobutanoate + NH4.
Identifier: GO:0004794
Synonyms: L-threonine ammonia-lyase (2-oxobutanoate-forming); L-threonine ammonia-lyase activity; L-threonine deaminase activity; L-threonine dehydratase activity; threonine dehydrase activity
Parent terms: is a ammonia-lyase activity
